IL5
Rattus norvegicus, NetPath, Enrichment Map gene sets

Note: members projected from human orthologs

Genes (44):
- Jun (Jun proto-oncogene, AP-1 transcription factor subunit)
- Map2k2 (mitogen activated protein kinase kinase 2)
- Jak1 (Janus kinase 1)
- Dnm2 (dynamin 2)
- Ptk2b (protein tyrosine kinase 2 beta)
- Il5 (interleukin 5)
- Rps6ka1 (ribosomal protein S6 kinase A1)
- Grb2 (growth factor receptor bound protein 2)
- Elk1 (ETS transcription factor ELK1)
- Sox4 (SRY-box transcription factor 4)
- Ywhaz (tyrosine 3-monooxygenase/tryptophan 5-monooxygenase activation protein, zeta)
- Ptpn11 (protein tyrosine phosphatase, non-receptor type 11)
- Sos1 (SOS Ras/Rac guanine nucleotide exchange factor 1)
- Crkl (CRK like proto-oncogene, adaptor protein)
- Atf2 (activating transcription factor 2)
- Hcls1 (hematopoietic cell specific Lyn substrate 1)
- Stat1 (signal transducer and activator of transcription 1)
- Gsk3b (glycogen synthase kinase 3 beta)
- Cbl (Cbl proto-oncogene)
- Rack1 (receptor for activated C kinase 1)
- Hck (HCK proto-oncogene, Src family tyrosine kinase)
- Foxo3 (forkhead box O3)
- Mapk14 (mitogen activated protein kinase 14)
- Raf1 (Raf-1 proto-oncogene, serine/threonine kinase)
- Lyn (LYN proto-oncogene, Src family tyrosine kinase)
- Pik3cg (phosphatidylinositol-4,5-bisphosphate 3-kinase, catalytic subunit gamma)
- Hras (HRas proto-oncogene, GTPase)
- Il5ra (interleukin 5 receptor subunit alpha)
- Syk (spleen associated tyrosine kinase)
- Stat5b (signal transducer and activator of transcription 5B)
- Pla2g4a (phospholipase A2 group 4A)
- Shc1 (SHC adaptor protein 1)
- Alox5 (arachidonate 5-lipoxygenase)
- Gsk3a (glycogen synthase kinase 3 alpha)
- Stat5a (signal transducer and activator of transcription 5A)
- Sdcbp (syndecan binding protein)
- Socs1 (suppressor of cytokine signaling 1)
- Nfkbia (NFKB inhibitor alpha)
- Ctnnb1 (catenin beta 1)
- Stat3 (signal transducer and activator of transcription 3)
- Nfkb1 (nuclear factor kappa B subunit 1)
- Bax (BCL2 associated X, apoptosis regulator)
- Prkcd (protein kinase C, delta)
- Unc119 (unc-119 lipid binding chaperone)
